Organism: Homo sapiens
Source: ChEA3 tissue library, fibroblast
Content: genes co-expressed with the factor in samples of this tissue

Co-expressed genes (300):
SLC4A1, TTL, CFAP251, FEM1A, IBA57, ZNF493, VDAC1P8, CHMP4BP1, AC136289.1, XRCC6P4, VDAC1P5, CSF2RA, NEDD9, PHB1P7, TP53AIP1, CCT5P1, HNRNPA3P14, CAP1P2, RP11-312J18.5, CFL1P3, RP11-671E7.1, TTC17, EEF1A1P42, HNRNPA1L3, RPS4XP6,
RPL13P, CBX3P1, RP11-32B5.1, AL049794.1, AC002069.5, NPM1P45, EIF4A1P5, RP11-153M3.1, MPPED2, HNRNPA3P6, RP11-7D5.2, RP11-159H22.1, RPSAP9, RP11-84H6.1, CBX3P5, RP11-175P19.2, UQCRHL, KRT8P44, RP11-516A11.1, RP11-144L1.8, PPIAP26, ZNF969P, RP11-110J1.2, KRT18P25, EEF1A1P13,
RP11-300D11.3, SLC25A45, SLX9P1, GAPDHP60, PKMP1, RPL23AP2, RPS4XP22, RP11-430L17.1, RP11-613E4.5, HSPA8P9, AC138645.2, NPM1P29, TPM3P7, HNRNPA1P39, BANF1P3, HSP90AB3P, CTD-2063L20.1, RBM34, UBE2MP1, EIF2S3B, THRAP3P1, CEP112, SCTR, RPS6P25, GRAMD1B,
RP11-274B21.12, HSPA8P18, RP11-820K3.2, CNN2P7, KRT18P42, ARHGAP44, PPIAP31, PNLIPRP1, H2BP2, AC083873.4, CTC-281F24.2, CTBP2P5, RP5-859M6.1, ZNF273, RPS27P29, PAICSP2, SUMO2P17, RPL7P21, PSMC1P10, CTD-2347I17.1, TXNDC11, MBD6, FGD2, HNRNPA1P47, RPS4XP2,
AQP6, AC002310.17, SLC35E3, AFG3L1P, HNRNPA1P50, AC002075.4, KIAA2012, AHCYP4, MARCHF2, CHCHD3P3, NIFKP1, RP11-364B6.2, FAM220A, HNRNPA3P3, SKA2P1, HMGB1P11, RPL21P108, TOMM20P1, SYT12, IGHVII-44-3, HMGB1P12, RPL19P20, DPPA4, NPM1P31, HSPA8P5,
ICAM4, FER1L4, H2AC18, DPEP1, RPL7AP6, ANKS4B, XRCC6P2, RPL6P12, PKMP5, KRT18P36, CCT5P2, IDO2, LONP2, ACTBP11, RP11-490H24.5, AC138744.2, RP11-330H6.5, RP11-335F8.2, RP11-193H5.2, TMX2-CTNND1, SPTLC1P1, CBX3P9, EIF4HP1, NPM1P46, EIF4A2P4,
MTHFD2P5, NPM1P22, PGAM1P10, GGA1, LDHAP5, HNRNPA1P57, H2BP6, TBXA2R, RPL5P12, RPL10L, RP11-365H23.1, RP3-401D24.1, HNRNPA1P28, RP11-574M7.2, RP3-347M6.2, CLDN18, ENO1P1, RP11-325P15.2, RPL7P48, SLC37A2, RPL19P21, RP11-889L3.1, RPL13P2, TUBB1, BP-21201H5.1,
KMT5AP1, HNRNPA1P32, RPS10-NUDT3, HADHAP1, ARK2C, HSP90AA2P, VDAC1P6, RP11-760D2.10, PLPP2, IL9RP3, CLIC4P2, PPP1R13L, SUMO2P6, GABARAPL3, ZNF98, NKX2-8, KRT18P16, SPAAR, BTF3L4P4, RBPJL, LDHAP7, ERHP1, RPL29P25, OXA1L, RP11-297L17.6,
AC010894.4, RPS3AP49, HNRNPA1P38, SETP21, SSTR2, NT5C3AP1, ANKRD1, TRIM36, RP11-534L20.4, RP11-55K22.2, RP11-356M20.2, PSG9, RP11-281J9.1, KRT18P38, HSPA9P1, AC092106.2, NPM1P9, RP3-375P9.2, RPSAP75, MESTP3, DPF1, EIF4A1P4, RP3-407E4.4, BHMT, DDX27,
ZFP91-CNTF, NPM1P5, C1QL4, H2BC13, SEPTIN7P8, HNRNPA1P18, HAUS8, H2BC5, RP11-568G20.2, AP000275.65, AC006539.2, RPS3AP52, CTC-534B23.1, RPS10P28, ZNF726, DNAJC5B, RANP6, KIF4B, ZNG1C, BNIP3P28, RP11-140L24.4, RP11-561N12.2, EIF4BP5, ST13P3, RPL12P33,
RP11-451H23.2, RP11-804M7.1, KCNE1, RPL36A-HNRNPH2, EEF1A1P33, KRT18P33, PTGES3P3, MKRN4P, AC011380.8, ANXA2P2, SNURF, RP11-533F5.2, RP11-38O23.4, SINHCAFP2, AC010522.1, KRT18P44, PA2G4P4, NOP56P3, ASRGL1, RPA2P3, SH3BP5, SUB1P2, TMOD3, MATN4, CEP72,
AP005901.1, CBX1P4, RP11-382J24.2, ANKRD19P, PGAM1P12, UBBP4, RP11-501C14.9, NPM1P27, UBE2NP1, CDC42P6, BPNT1, HSPA8P8, H3C8, ARHGEF10, RP5-1100H13.3, RPSAP76, HNRNPA1P35, CTD-2116N17.1, RP11-175B9.3, ARF1P2, H2BC12, LPAR4, RPL21P18, GAPDHP70, GDI2P1

Transcription factor: ATF6 (activating transcription factor 6)
